# signaling receptor activity

Organism: Xenopus laevis
Source: Gene Ontology annotations
Aspect: molecular function
Further genes annotated only to more specific terms: 741
Evidence codes: IEA electronic annotation

Receiving a signal and transmitting it in the cell to initiate a change in cell activity. A signal is a physical entity or change in state that is used to transfer information in order to trigger a response.

Genes annotated directly: enables, IEA (60):
antxr1.L, antxr1.S, antxr2.S, atp6ap2.L, atp6ap2.S, cd40.S, chrm3.L, eda2r.L, edar.L, edar.S, fzd4.S, gabrb3.L, gfra1.L, gfra1.S, gfra3.L, gfra3.S, gfra4.S, gria1.L, gria1.S, gria2.L, gria3.L, gria4.L, grid2.S, grik2.L, grik2.S,
grik4.S, grik5.S, grik5l.L, grik5l.S, grin1.L, grin1.S, grin2a.L, grin2a.S, grin2b.L, grin2b.S, grin2c.L, igf2r.L, lyve1.L, notch1.L, notch1.S, notch2.L, notch2.S, notch3.L, ogfrl1.L, ogfrl1.S, or51ao2.L, or51ao2.S, or51g2.L, p2rx7.L, plxna3.L,
plxna4.L, plxna4.S, ppara.L, ppara.S, ppard.S, stra6.L, stra6.S, tgfbr2l.L, tnfrsf19.L, tnfrsf19.S

Identifier: GO:0038023
Synonyms: receptor activity involved in signal transduction; signalling receptor activity
Parent terms: is a molecular transducer activity
Child terms with annotated genes: peptide receptor activity (101); nuclear receptor activity (59); transmembrane signaling receptor activity (697); neurotrophin receptor activity (2); photoreceptor activity (1); coreceptor activity (5); protein-hormone receptor activity (13); neurotransmitter receptor activity (54); pattern recognition receptor activity (3); immune receptor activity (39)
